Organism: Homo sapiens
Source: Human Phenotype Ontology gene annotations

Genes with this phenotype in their diseases (2):
- ALG12 (ALG12 alpha-1,6-mannosyltransferase): ALG12-CDG (ORPHA:79324, frequent)
- IKBKG (inhibitor of nuclear factor kappa B kinase regulatory subunit gamma): ectodermal dysplasia and immunodeficiency 1 (OMIM:300291)

Genes in whose patients this phenotype was looked for and not seen (12):
- WAS (WASP actin nucleation promoting factor): Wiskott-Aldrich syndrome (OMIM:301000, 0/2)
- PTCRA (pre T cell antigen receptor alpha): immunodeficiency 126, susceptibility to (OMIM:620931, 0/1)
- IKZF2 : ICHAD syndrome (OMIM:621234, 0/1)
- SPINK5 : Netherton syndrome (OMIM:256500, 0/5)
- CD3E : immunodeficiency 18 (OMIM:615615, 0/2)
- LYN (LYN proto-oncogene, Src family tyrosine kinase): autoinflammatory disease, systemic, with vasculitis (OMIM:620376, 0/3)
- ITPR3 : immunodeficiency 133 (OMIM:621254, 0/7)
- STAT2 (signal transducer and activator of transcription 2): primary immunodeficiency with post-measles-mumps-rubella vaccine viral infection (OMIM:616636, 0/2)
- NBN : Nijmegen breakage syndrome (OMIM:251260, 0/1)
- IRF8 (interferon regulatory factor 8): immunodeficiency 32B (OMIM:226990, 0/1)
- ZAP70 (zeta chain of T cell receptor associated protein kinase 70): combined immunodeficiency due to ZAP70 deficiency (OMIM:269840, 0/2)
- MAN2B2 : Congenital disorder of glycosylation, type 1EE (OMIM:621140, 0/1)

Further genes annotated to more specific terms (138):
CD19, TNFRSF13B, RFXANK, UNG, PGM3, CD3E, TCN2, SEC61A1, OTULIN, ERCC2, KNSTRN, SLC19A1, LIG1, MAP3K14, EXTL3, AICDA, CCND1, CNBP, TYMS, ITK, TNFRSF13C, XIAP, CD247, CD3D, MOGS,
NFKB2, TOM1, RNF113A, IRF4, IL6ST, IFIH1, CD40LG, PSMB9, PIK3CD, ADA, CD40, NLRP1, FAS, TNFRSF9, TLR8, PTPRC, NHEJ1, CTPS1, CASP8, FASLG, PIK3CG, STIM1, ITPR3, TOP2B, SPI1,
BLM, SON, TNFRSF11A, DOCK8, JAK3, LRBA, CASP10, TCF3, STING1, DMRT2, PSMB8, ATM, B2M, IPO8, IGKC, BLNK, IL2RB, DOCK11, ARHGEF1, CSNK2A1, RFX5, MAN2B2, RNU6ATAC, IL21, SH2D1A,
EPG5, VPS33A, CD81, IRF2BP2, CD3G, CD79B, IVNS1ABP, KMT2D, MGAT2, TONSL, LCK, RFXAP, CTLA4, PDCD1, COPZ1, RASGRP1, RAG2, KDM6A, POLD1, IL6R, CBLB, POLD3, ITGAV, NCKAP1L, PMM2,
IL7R, RAC2, SPPL2A, ICOS, SASH3, REL, TRAF3, NAE1, BACH2, PRIM1, NFKBIA, MS4A1, SYK, SH3KBP1, POMP, IKZF2, SP110, RAG1, TRMU, SPINK5, NBN, TGFB1, RNF168, FNIP1, BTK,
IFNGR1, IGHG2, ZBTB24, ATP6AP1, RNF31, CARD10, SLC5A6, CXCR4, IL2RG, PIK3R1, CR2, DCLRE1C, TPP2

Phenotype: Abnormal circulating IgG concentration
An abnormal deviation from normal levels of IgG immunoglobulin in blood.
Identifier: HP:0410242
Synonyms: Abnormal circulating IgG level; Abnormal IgG level in blood
Parent terms: is a Abnormal circulating immunoglobulin concentration
Child terms with annotated genes: Increased circulating IgG concentration (32); Decreased circulating IgG concentration (120)
